# regulation of monocyte chemotaxis

Organism: Homo sapiens
Source: Harmonizome dataset GO Biological Process Annotations 2025
Set type: biological process
Association: gene-biological process associations from curated gene annotations
Measurement: association by literature curation

Any process that modulates the frequency, rate, or extent of monocyte chemotaxis. (Gene Ontology, GO_0090025)

Genes (29):
CCR2, PLA2G7, LGMN, LYN, CCR1, LINC02762, DUSP12, CXCL12, S100A7, CXCL10, AIF1, DEFB131A, GREM1, CXCL17, CCL1, DEFB124, HMGB1, APP, S100A14, ANO6, SLIT2, SERPINE1, MOSPD2, SLAMF8, FPR2,
CREB3L4, CCL5, NINJ1, CCN3

Link: http://amigo.geneontology.org/amigo/term/GO:0090025
